# PMC4755014 F5

Organism: Homo sapiens
Source: Enrichr library PFOCR Pathways 2023
Set type: genes read from a pathway figure of a published paper
Resource: https://pfocr.wikipathways.org/

Genes (22):
- SIAH1 (siah E3 ubiquitin protein ligase 1)
- APC (APC regulator of Wnt signaling pathway)
- SOST (sclerostin)
- CUL1 (cullin 1)
- ROCK2 (Rho associated coiled-coil containing protein kinase 2)
- RBX1 (ring-box 1)
- RHOA (ras homolog family member A)
- INVS (inversin)
- SKP1 (S-phase kinase associated protein 1)
- SMAD4 (SMAD family member 4)
- WIF1 (Wnt inhibitory factor 1)
- SOX17 (SRY-box transcription factor 17)
- DAAM1 (dishevelled associated activator of morphogenesis 1)
- RBX1-PS
- UNK (unk zinc finger)
- CER1 (cerberus 1, DAN family BMP antagonist)
- LRP6 (LDL receptor related protein 6)
- SMAD3 (SMAD family member 3)
- BAMBI (BMP and activin membrane bound inhibitor)
- NLK (nemo like kinase)
- WNT11 (Wnt family member 11)
- LRP5 (LDL receptor related protein 5)

Study: PMC4755014
